Organism: Homo sapiens
Source: Harmonizome dataset GO Biological Process Annotations 2015
Set type: biological process

Genes (32):
AGTR2, ASIP, ATP7A, CITED1, CTNS, DAO, DBH, DCT, DDC, DDT, GATA3, GCH1, GPR37, HDC, INSM1, MC1R, MYO5A, NR4A2, OCA2, PAH, PMEL, PNMT, SLC45A2, SLC6A3, SNCA,
TGFB2, TH, TPH1, TPH2, TRPC1, TYR, TYRP1

Gene list: phenol-containing compound biosynthetic process
The chemical reactions and pathways resulting in the formation of a phenol, any compound containing one or more hydroxyl groups directly attached to an aromatic carbon ring. (Gene Ontology, GO_0046189)
Link: http://amigo.geneontology.org/amigo/term/GO:0046189
